LC1F
Homo sapiens, Harmonizome dataset CCLE Cell Line Gene Mutation Profiles

A immortal human cell line cell that has the characteristics: Lung Cancer-1/squamous, floating variant, the same patient as RCB0455 LC-1/sq. (Cell Line Ontology, CLO_0050026)

Set type: cell line
Association: gene-cell line associations by mutation of gene in cell line
Measurement: gene mutation by hybrid capture sequencing

Genes (104):
LATS1, TTN, BCKDK, TIE1, AAK1, STAT1, KLK7, TRPS1, MAP3K14, PDE4DIP, RAPGEF2, PRAG1, CDH3, TP63, ITPR2, HERC2, XPA, MYLK, NPM1, CXCL12, NR3C1, CASP7, ADGRB3, PIK3R4, TLK1,
TRIM33, EPHA6, CTTN, MMP20, TP53, TTBK1, PCDH15, PIK3R1, SPEN, VEGFC, ABL2, SACS, CREB3L2, ADAM28, DGKB, PPP3R2, KMT2C, FANCD2, MAML2, DOCK3, PRKDC, CSMD3, PDGFA, PAX3, MAF,
CEP43, TCERG1L, EPHA1, HEPH, AKAP9, ETV1, KNL1, AKAP12, MCM4, CSF3R, PIK3C2G, CDK18, PKN1, MAP3K1, GUCY1A2, ASTN1, HNF1A, AURKC, NCAM1, HIF1A, NAV3, ABI1, RECQL4, RBL2, MAST4,
CLTCL1, ACOXL, CNTRL, ADAMTSL3, SORL1, IGF1R, PATZ1, TLR7, NR1H2, MAML3, CRYBG1, TMEM200A, PDGFRA, STAT5A, LRP1B, ILK, NPR1, SS18L1, NOTCH4, VRK3, CACNB2, NLRP3, GRIA3, TMEM123, NEXMIF,
DACH1, GUCY2C, FLI1, MAP3K4
